Cell type: lumbar dorsal root ganglion Piezo2 neuron, peripheral nervous system
Species: Homo sapiens
Database: Human Reference Atlas ASCT+B tables
Located in: Lumbar dorsal root ganglion
Organ: peripheral nervous system
References: Rostock (2018) https://doi.org/10.1016/j.neuroscience.2017.11.047; https://doi.org/10.1016/j.neuroscience.2017.11.047; Haberberger (2019) https://doi.org/10.3389/fncel.2019.00271; https://doi.org/10.3389/fncel.2019.002711

Protein markers (1):
PIEZO2
